Organism: Canis lupus familiaris
Source: Gene Ontology annotations
Aspect: molecular function
Evidence codes: IEA electronic annotation

Genes annotated directly (1):
- ADO: enables, IEA

GO term: cysteamine dioxygenase activity
Catalysis of the reaction: cysteamine + O2 = H+ + hypotaurine.
Identifier: GO:0047800
Parent terms: is a oxidoreductase activity, acting on single donors with incorporation of molecular oxygen, incorporation of two atoms of oxygen
